microRNA set: cell volume homeostasis
Species: Mus musculus
Database: miEAA, miRPathDB GO Biological process mature

microRNAs (3):
- mmu-miR-1a-3p
- mmu-miR-206-3p
- mmu-miR-222-3p
